IPMK
Homo sapiens, miEAA, NPInter mature

microRNAs (23):
- hsa-miR-1-3p
- hsa-miR-128-3p
- hsa-miR-1297
- hsa-miR-1298-5p
- hsa-miR-130a-3p
- hsa-miR-181a-3p
- hsa-miR-181b-5p
- hsa-miR-181c-3p
- hsa-miR-181d-5p
- hsa-miR-206
- hsa-miR-216a-3p
- hsa-miR-23a-3p
- hsa-miR-23b-3p
- hsa-miR-23c
- hsa-miR-26a-2-3p
- hsa-miR-26b-3p
- hsa-miR-27a-3p
- hsa-miR-27b-3p
- hsa-miR-339-5p
- hsa-miR-3681-3p
- hsa-miR-4262
- hsa-miR-4465
- hsa-miR-613
